GO term: 2-amino-4-hydroxy-6-hydroxymethyldihydropteridine diphosphokinase activity
Species: Candida tropicalis MYA-3404
Database: Gene Ontology annotations
Description: Catalysis of the reaction: 2-amino-4-hydroxy-6-hydroxymethyl-7,8-dihydropteridine + ATP = (2-amino-4-hydroxy-7,8-dihydropteridin-6-yl)methyl diphosphate + AMP + 2 H+.
Identifier: GO:0003848
Synonyms: 2-amino-4-hydroxy-6-hydroxymethyldihydropteridine pyrophosphokinase activity
Parent terms: is a diphosphotransferase activity
Aspect: molecular function
Evidence codes: IEA electronic annotation

Genes annotated directly (1):
- FOL1 (trifunctional dihydropteroate synthetase/dihydrohydroxymethylpterin pyrophosphokinase/dihydroneopterin aldolase): enables, IEA
